Organism: Homo sapiens
Source: ChEA3 tissue library, skin
Content: genes co-expressed with the factor in samples of this tissue

Co-expressed genes (300):
CECR2, LIN28A, TRIM71, SALL4, ACVR2B, RP5-1155K23.4, GRID2, USP44, BEND4, LIN28B, BNIP3P9, NR6A1, CRIPTO, DNMT3B, ANKRD18CP, L1TD1, JADE1, CRIP3, VASH2, RIMS4, UNC5D, TUNAR, ADD2, JARID2, NLN,
SNRPN, SEPHS1, WNK3, FZD5, PRDM14, AC124312.1, IGF2BP1, ZFP42, KLKB1, VRTN, NANOG, CRYGEP, ARID3B, GABRB3, PHC1, KIF1A, AASS, GALNT17, SEMA6A, KCNG3, CTD-2561J22.2, SYT6, ZIC5, MSH2, STRBP,
NMRK2, PROKR1, ZDHHC19, MDN1, CNTNAP2, SYT1, KIF5C, ADCY2, TAFA4, RP11-554D14.2, ZNF525, ZIC3, SALL2, CAMKV, PHC1P1, TERF1, KLHDC7A, PIPOX, SCN4A, OGDHL, PRM1, DPPA4, GABRA5, RAB17, RCOR2,
PDZD4, JAKMIP2, IL17RD, ZNF732, SLC2A3, LARP7, OTX2, FGFR4, PODXL, N4BP3, TEX15, RP11-520B13.8, RP11-168P6.2, PIM2, UNC13A, GRPR, TUBB2B, CALB1, PDE9A, SLC7A3, PSIP1, FAM169A, YBX2, CNMD, SINHCAF,
RASL11B, ANOS1, TMEM132B, ZSCAN10, VWDE, CBX2, C13orf42, MSANTD3-TMEFF1, KIRREL2, ZNF730, CGNL1, CACNA1I, ZNF589, RP11-240B13.2, JPH3, CHST4, UGP2, PHF21B, ZDHHC22, TMEM178B, ZNF462, APELA, POLR3G, NAP1L3, IGSF21,
NLGN4X, KLHL23, HLA-DPB2, RP11-255A11.4, LL0XNC01-16G2.1, RP11-277E18.2, ZNF678, GLDC, ABCB10P1, GDF3, RP11-524C21.1, DGKK, RP11-397K18.1, NFE2L3, CENPVL1, RP11-141O19.1, USP9X, H1-3, H2BC9, ZIC2, LRRC3B, TRIM24, MYCLP1, FAM220CP, IGF2BP3,
RP1-302G2.5, JMJD1C, FAM131B, CD200, IGSF1, USP28, ZNF850, PROM1, MED12L, NNAT, ALPK3, LRFN2, LHFPL4, BNIP3P22, FREM2, RPL39L, PLAAT5, QTRT1P1, ENTREP2, NKAIN1, ADAMTS20, CALCR, RAB11FIP4, CBS, CCDC92B,
ZNF121, KDM6A, SYT4, ZNF92, IQGAP2, C16orf96, KDM1A, LA16C-349E11.1, SNAI3, ANKRD24, SCG3, MFSD6L, RAB3C, DPEP3, NUDT10, LCK, AC027612.4, H2BC6, ZNF93, TEK, PRSS44P, DPYSL3, MSX2P1, EPHA1, CD24,
ADCY8, MSH6, ROR1, ADCY5, PIF1, ABHD12B, ALPL, KDR, NDUFB8P1, RAB15, ZNF551, OR3A2, FNBP1L, PRSS46P, MYCN, CLDN6, H4C6, PLA2G3, ADGRV1, LIG3, ADCYAP1R1, ATCAY, CACNG5, H1-6, CRYGB,
SUPT20HL2, TSPAN33, KDM5B, AC104131.1, GFPT2, GAL3ST3, GCNT2, LEFTY1, TBX22, ZNF423, CPNE9, MTND2P14, TCEAL5, ZNF724, MCRIP2P1, NIPSNAP1, RP11-114H24.2, H2BC14, LRRN1, SYT2, GULP1, RND2, CHST8, H2BC10, N4BP2,
LAPTM4B, RP11-284L19.1, PCDHA11, BUB1B, H1-5, NANOGP8, MAGEL2, HIP1, ZNF90, B3GALT1, ENHO, GABRQ, JPH4, KCNK5, ZNF695, LEFTY2, DCP2, TACR3, H3C11, HTR2C, GHRHR, NODAL, RP11-420K14.3, PCDH11X, CALN1,
HTR7, FAM163B, CRMP1, B3GNT7, SCAMP5, PLEKHG4B, ZNF483, UCMA, AIF1L, ZNF398, PRSS50, SET, FRAS1, KNOP1, GOLGA6D, RAB39A, SYT3, PFAS, PTPRG, PCYT1B, RIMS3, PTPN5, RNF2P1, PROKR2, H2BC5

Transcription factor: TET1 (tet methylcytosine dioxygenase 1)
